microRNA set: KCNIP4
Species: Homo sapiens
Database: miEAA, NPInter mature

microRNAs (66):
hsa-miR-100-3p hsa-miR-1237-3p hsa-miR-1238-3p hsa-miR-1283 hsa-miR-129-2-3p hsa-miR-130a-3p hsa-miR-141-3p hsa-miR-147a hsa-miR-153-3p hsa-miR-182-3p hsa-miR-183-3p hsa-miR-19a-3p hsa-miR-19b-1-5p hsa-miR-19b-2-5p hsa-miR-203a-3p hsa-miR-2052 hsa-miR-2110 hsa-miR-23a-3p hsa-miR-23b-3p hsa-miR-299-3p hsa-miR-29a-3p hsa-miR-300 hsa-miR-302f hsa-miR-3119 hsa-miR-3128
hsa-miR-3137 hsa-miR-3138 hsa-miR-3140-3p hsa-miR-3143 hsa-miR-3145-3p hsa-miR-3150a-3p hsa-miR-3182 hsa-miR-320a-3p hsa-miR-320b hsa-miR-320c hsa-miR-320d hsa-miR-367-3p hsa-miR-371a-3p hsa-miR-373-3p hsa-miR-381-3p hsa-miR-410-3p hsa-miR-4260 hsa-miR-4280 hsa-miR-450b-3p hsa-miR-455-3p hsa-miR-466 hsa-miR-488-3p hsa-miR-491-3p hsa-miR-495-3p hsa-miR-513a-3p
hsa-miR-518a-3p hsa-miR-520d-3p hsa-miR-524-3p hsa-miR-527 hsa-miR-542-3p hsa-miR-543 hsa-miR-548t-5p hsa-miR-570-3p hsa-miR-574-3p hsa-miR-590-3p hsa-miR-607 hsa-miR-629-3p hsa-miR-644a hsa-miR-655-3p hsa-miR-744-3p hsa-miR-933
